Organism: Mus musculus
Source: Mouse Genome Informatics, Mammalian Phenotype annotations of single-gene genotypes

Genes whose perturbation gives this phenotype (9):
- Eya1 (EYA transcriptional coactivator and phosphatase 1): Eya1<tm1Rilm>/Eya1<tm1Rilm> PMID:10471511
- Hoxa3 (homeobox A3): Hoxa3<tm1Mrc>/Hoxa3<tm1Mrc> PMID:20498049; Hoxa3<tm1Mrc>/Hoxa3<tm2Nrm> PMID:20498049; Hoxa3<tm2Nrm>/Hoxa3<tm2Nrm> PMID:20498049; 2 more
- Bmp5 (bone morphogenetic protein 5): Bmp5<se>/Bmp5<se> PMID:24539717
- Pax9 (paired box 9): Pax9<tm1Rbal>/Pax9<tm1Rbal> PMID:34615475
- Dlx5 (distal-less homeobox 5): Dlx5<tm1Levi>/Dlx5<tm1Levi> PMID:10433909
- Fgfr1 (fibroblast growth factor receptor 1): Fgfr1<tm2Jrt>/Fgfr1<tm2Jrt> PMID:12514106
- Satb2 (special AT-rich sequence binding protein 2): Satb2<tm1Rug>/Satb2<tm1Rug> PMID:16751105
- Hoxa2 (homeobox A2): Hoxa2<tm1(tetO)Mllo>/Hoxa2<tm1(tetO)Mllo> PMID:11578867; Hoxa2<tm1(tetO)Mllo>/Hoxa2<tm1Grid> PMID:11578867; Hoxa2<tm1Fmr>/Hoxa2<tm1Fmr> PMID:12412013
- Pbx1 (pre B cell leukemia homeobox 1): Pbx1<tm1Mlc>/Pbx1<tm1Mlc> PMID:11566859

Phenotype: abnormal hyoid bone lesser horn morphology
any structural anomaly of shorter and more medial of the paired processes on either side of the hyoid bone
Identifier: MP:0009914
Synonyms: abnormal hyoid bone lesser cornu morphology; abnormal hyoid bone lower horn morphology
Parent terms: is a abnormal hyoid bone morphology
Child terms with annotated genes: absent hyoid bone lesser horns (2)
